Organism: Homo sapiens
Source: Human Phenotype Ontology gene annotations

Genes in whose patients this phenotype was looked for and not seen (3):
- ALS2 (alsin Rho guanine nucleotide exchange factor ALS2): amyotrophic lateral sclerosis type 2, juvenile (OMIM:205100, 0/3)
- BAG3 : autosomal dominant distal hereditary motor neuronopathy 15 (OMIM:621094, 0/7)
- NKX6-2 : spastic ataxia 8, autosomal recessive, with hypomyelinating leukodystrophy (OMIM:617560, 0/7)

Further genes annotated to more specific terms (272):
CDKL5, KRAS, NF2, HPDL, CASR, GNA14, STAT4, TRIO, IL10, KIF1A, GBE1, TGM1, IL23R, CALR, MPV17, PDXK, DEAF1, NPRL2, ATL1, SLC12A3, KRT1, C4A, STX16, ABCD1, JAG1,
KLHL9, MADD, SBF2, MCM3AP, TRAPPC2, ELP1, FLVCR1, CLCNKB, CACNA2D1, ATM, OPA3, EBF3, IARS2, GABBR2, VWA1, LIFR, NEFL, IL12A-AS1, SLC19A2, HLA-B, MSH2, HPGD, PMP2, SNRPN, MYORG,
YY1, TRPM3, TLR4, PNPT1, RRM1, APP, SLCO2A1, ERLIN2, HLA-DRB1, TK2, SCN1A, GNB4, POLD1, CCM2, GRIA3, SCN9A, DNM1L, IGF2, ATXN1, MEN1, CUBN, BAG3, SLC2A1, FBN1, IFNGR1,
ZFHX2, SEMA4A, BSCL2, SLC26A2, NTRK1, NPAP1, GNAS, RFX7, SPTLC1, ERAP1, WNK1, HINT1, P4HA2, ARHGAP19, NARS1, GLA, NGF, HNRNPK, MORC2, KCNQ1OT1, GATA1, SMARCB1, LIG3, COL1A1, SEPTIN9,
TDP1, TRIM32, FAS, PTPN22, HERC2, SERPING1, PEX16, UNC13A, PSAP, CACNA1A, NTNG1, RNF170, TCP1, ATP13A2, BMPR1A, CLTCL1, TWNK, UROD, UBTF, NPRL3, ALDH18A1, SCN3A, OCA2, GPR101, LZTR1,
TGFBR2, NLRP3, KRT5, RAB7A, HK1, PMS1, SCYL1, ADAMTS15, COMP, PWAR1, FMR1, NGLY1, KCNJ1, PRRT2, TYMP, LAMB1, SNORD116-1, GALC, ABCA1, CBLIF, ZEB2, SH2B3, NAGA, CHAMP1, VCP,
PTCRA, DDHD1, NDRG1, SLC12A1, SCN11A, TMEM218, ATP7B, PIK3CA, PDCD10, DKK1, SYNGAP1, PMS2, CCND1, PMP22, HDAC4, NKX6-2, CCT5, TP53, CHEK2, SRPX2, PRPS1, AIFM1, POLG, ALDH4A1, ATL3,
IL12A, TET2, GNA11, KDM5C, CCR1, CST3, NPAT, GDAP1, COX18, HLA-DQB1, BRCA2, POLE, HSPB1, FGD4, ZFTA, MECP2, DEPDC5, KLRC4, SACS, GRIN2A, CTDP1, MSH6, KRT16, MTHFR, LRRC7,
KRT9, UBAC2, SIM1, HRAS, ALAD, PWRN1, RRM2B, MUTYH, JAK2, SNORD115-1, NFU1, PLEKHG4, AEBP1, MTRFR, RAB32, ADA2, KRT14, FDXR, SDHA, NDN, SNHG14, DST, AIP, SH3TC2, THPO,
LITAF, MLH1, RPS20, HARS1, SPTLC2, PRORP, MKRN3, EPCAM, PRNP, COQ6, MFN2, GABRG2, MPL, SNUPN, MKRN3-AS1, UROS, SETX, SCN10A, ATXN7L3, KRIT1, TOP3A, RETREG1, CHST14, RAI1, KIF5A,
TNFRSF1A, SHANK3, SORD, H19, LMX1B, GJB1, NAGLU, DHH, PRDM12, ATP1A2, MEFV, SPTAN1, DSE, HEXB, SCN4A, MAGEL2, SMC1A, DARS2, MPZ, DCAF8, HMBS, RFC1

Phenotype: Abnormal exteroceptive sensation
A type of somatic sensory dysfunction characterized by abnormality of superficial sensation that is mediated by receptors in skin and mucous membranes.
Identifier: HP:0033747
Parent terms: is a Somatic sensory dysfunction
Child terms with annotated genes: Paresthesia (134); Abnormality of pain sensation (120); Hypoesthesia (88); Hyperesthesia (8)
